Organism: Homo sapiens
Source: Enrichr library Cancer Cell Line Encyclopedia
Set type: genes highly expressed in a cancer cell line relative to other lines
Resource: https://portals.broadinstitute.org/ccle/home

Genes (376):
ABCA8 ABHD6 ACSL6 ACTL6B ACTN2 ACVR1B ACVRL1 ADA2 ADARB2 ADGRA1 ADGRG7 ADRA1A ADRA1D AFDN ANGPT2 AP3B2 AP4B1 APCDD1 ARC ARFGEF1 ARHGEF26 ARMH4 ARX ASIC2 ASTN1
ATCAY ATP1A3 ATP1B2 B3GAT1 BCL11B BCO2 BHLHE22 BMP2 BMP7 BRINP2 BSN C1QTNF3 CA11 CACNA1B CACNA1C CACNG3 CALCB CALN1 CAMK1G CAMKV CBLN1 CCDC171 CCDC178 CD99P1 CDKL2
CDX2 CHN2 CHODL CIRBP CLDN5 CLEC4F CLRN3 CLSTN2 CNTN3 CNTNAP5 COL11A2 COX6B2 CPEB2 CPNE4 CPQ CSPG5 CUBN CUX2 CXCL12 CYP4F22 CYP4V2 DAAM2 DAB1 DACT2 DCLK1
DCLRE1B DDX25 DISP3 DKK2 DLG2 DPYSL5 ELAVL3 ELOVL3 ENPEP ENPP2 ERG ESRRB EWSAT1 F11 FABP6 FAM110A FAM131B FAM149A FAT3 FBXO10 FBXO28 FBXO7 FEV FGF14 FGF14-IT1
FLJ38379 FLRT1 FOXC2 FOXN4 FRG2C FZD9 G3BP2 GABRB3 GABRG3 GABRR1 GALR2 GAP43 GCOM1 GDAP1L1 GDF10 GFRA2 GLG1 GNAL GPM6B GPR6 GRIK5 GYG2 HAND1 HBEGF HCG26
HIPK1 HOXC11 HOXC12 HS3ST2 HS3ST4 HSD11B1L IFNA16 IL17F IPCEF1 ITGA8 JAK1 JPH3 JPH4 KCNE4 KCNH7 KCNIP4 KCNQ3 KCTD19 KDM7A KDSR KIAA1549 KIDINS220 KLC3 KLKB1 KLRD1
KMO KPNA5 KRT36 KRT40 KRTAP4-11 KRTAP4-9 LBX1 LBX1-AS1 LCT LDB2 LHFPL4 LIN28A LINGO1 LINGO2 LMO4 LOC100128288 LOC100129827 LOC100130219 LOC100134229 LOC100190939 LOC100287015 LOC100505491 LOC100505760 LOC100505797 LOC100506124
LOC100506207 LOC100506331 LOC100506629 LOC100506718 LOC158696 LOC254559 LOC285441 LOXHD1 LPL LRFN2 LRFN5 LRRC18 LRRC36 LRRC4C LRRC63 LTBP4 LY6H MAPK8IP2 MAPT MFAP3 MFAP4 MIB1 MORN4 MPHOSPH8 MSRB2
MTNR1A MTUS2 MYT1 NAALAD2 NACAD NCAN NCOA2 NEFL NEFM NETO1 NKX3-2 NLGN4X NMNAT3 NOS1AP NPTX2 NPTXR NPW NPY1R NPY5R NRGN NRSN1 NRXN2 NSF NTM NTNG2
NXPH4 NYAP1 OLFM1 OLFM2 OR7D2 PAK3 PALM3 PARD6B PATE2 PCAT19 PCDH17 PCDH8 PCDHAC2 PCNX1 PCP4L1 PCSK2 PDE9A PDS5B PDYN PEG3 PEG3-AS1 PHF21B PHOSPHO1 PIANP PKD1
PKNOX2 PKP1 PLCXD3 PLD5 POLR1HASP POU3F1 POU6F1 PPP2R2C PRAC1 PRELP PREX1 PREX2 PRKCB PROX1 PRR5L PRRT2 PRRX1 PRSS35 PTGDR PVALB PWWP2A RAD54L2 RAMP3 RAPGEF1 RASGEF1B
RBFOX1 RBFOX3 REEP2 RERE RET RFPL1S RGS12 RIPOR3 RNF141 RNF150 RPS20 RPS6KA2 RUNDC3A RUNDC3B RYBP SAMD14 SBSPON SCARA5 SCN1A SCRT1 SEC16B SEMA5B SEMA6A SEZ6L SH3GL2
SH3GL3 SHISA6 SIAH3 SIRPA SLC24A2 SLC24A3 SLC2A13 SLC35F4 SLC4A8 SLC7A14 SLC7A3 SLC8A2 SLCO5A1 SMARCC1 SNTG1 SOX6 SPATA6L SPHKAP SRRM4 SRSF12 ST7-AS1 ST8SIA3 STAMBPL1 STARD13 STH
STK35 STMN4 SVOP SYN1 SYN3 SYNPR SYP TAFA5 TCERG1L TERF1 TESMIN TFAP2B TG TGM3 THAP2 TLNRD1 TLX1 TMEFF2 TMEM100 TMEM132C TMEM35A TMEM74B TMPRSS5 TNNI3 TNRC6A
TOMM70 TPTE2P6 TRAPPC9 TRIM69 TRMT9B TSHZ3 TTC9B TTC9C UNC79 VAT1L VSTM2L WDR44 WDR64 WSB1 WWOX XG XGY2 XKR4 ZBTB16 ZC3H6 ZCCHC12 ZIC3 ZMAT1 ZNF280C ZNF385D
ZXDC

Set: CADOES1 BONE
